brachycephaly, trichomegaly, and developmental delay
Mus musculus, Alliance of Genome Resources disease annotations

A syndrome characterized by brachycephaly, trichomegaly, and developmental delay, without anemia, that has material basis in heterozygous mutation in the RPS23 gene on chromosome 5q14.

Identifier: DOID:0070415
Synonyms: BTDD; Macinnes syndrome; MCINS
Parent terms: is a autosomal dominant disease; is a intellectual disability; is a syndrome; is a craniosynostosis; is a hair disease; is a Facies; is a Developmental Disabilities
Evidence codes: IEA electronic annotation

Associated genes (1):
- Rps23 (ribosomal protein S23): implicated via orthology, IEA based on RPS23 (Hsa), RpS23 (Dme)
